Organism: Homo sapiens
Source: miEAA, NPInter precursor

microRNAs (1):
- hsa-mir-150

microRNA set: EIF1AY
